Ureteral Calculi
Homo sapiens, Comparative Toxicogenomics Database

Identifier: MESH:D014514

Marker or mechanism genes (4):
- CAT (catalase): PMID 24360074
- GSR (glutathione-disulfide reductase): PMID 24360074
- GSTP1 (glutathione S-transferase pi 1): PMID 24360074
- SOD1 (superoxide dismutase 1): PMID 24360074
